Organism: Homo sapiens
Source: miEAA, miRPathDB GO Cellular component mature

microRNAs (7):
hsa-miR-30a-5p, hsa-miR-152-3p, hsa-miR-6850-3p, hsa-miR-1271-3p, hsa-miR-550a-5p, hsa-miR-3977, hsa-miR-550a-3-5p

microRNA set: Golgi stack
